MP_ATAXIA
Mus musculus, MSigDB 2026.2.Mm, Mammalian Phenotype Ontology

inability to coordinate voluntary muscular movements

Exact source: MP:0001393

Members (257):
Cacnb4, Cers1, Npc1, Stub1, Gnas, Slc2a1, Sil1, Cit, Hprt1, Egr3, Synj1, Cacna1a, Smpd1, Neurod2, Trp53, Wnt1, Cplx1, Tmco1, Chp1, Scn8a, Slc9a6, Scyl1, Bloc1s6, Sptbn2, Plcb4,
Aldh5a1, Atp7b, Cstb, Unc5c, Ten1, Stk36, Pla2g6, Mtmr9, Pitrm1, Selenop, Zfp597, Glb1, Qki, Skor2, Morc2a, Nme3, Ctsa, Elp1, Clcn1, Matr3, Cln8, Npc2, Sod2, Mapt, Acbd5,
Kcnma1, Hydin, Reln, Notch3, Atm, Atp2b2, Map1a, Cntn1, Stx1b, Zic4, F3, Rab18, Vac14, Zfp423, Atp8a2, Ccr10, En1, Psap, Abhd12, Vipr1, Itpa, Slc4a2, Cnp, Ugt8a, Atp6v0a1,
Trim2, Msi1, Bdnf, Rnd3, Lpin2, Rpl27a, Slc38a3, Arsa, Bsn, Galc, Spg11, Atp7a, Hexb, Dnm1, Cacna2d2, Golga2, Sun1, Mfsd2a, C9orf72, Scn1b, Runx3, Adam22, Atcay, Zfyve26, Ninj1,
Wdr81, Atxn7, Dao, Hsd17b4, Myh10, Calb1, Fgf14, Psma5, Snap25, Drd2, Coq8a, Usp14, Arcn1, Napb, Itpr1, Atxn1, Gal3st1, Fzd4, Etv1, Csf1r, Pex10, Ankfy1, Slc6a1, Srrm3, Eif2b5,
Nfix, Kcna2, Phyh, Gnaq, Ttpa, 2310039L15Rik, Hcn2, Adam23, Agtpbp1, Scn1a, Map1b, Myo15a, Tubb4a, Camk4, Slc25a46, Cdkn2c, Slc9a1, Aff1, Clcc1, Oxr1, Polr3gl, Htra2, Jhy, Tmem176b, Ngfr,
Kcnv1, Ercc1, Rora, Ank3, Car8, Neurod1, Sptssb, Slc7a10, Ifit2, Zic1, Opa1, Dcc, Fbxo41, Stard9, Cntnap1, Acp2, Plp1, Prnp, Myo5a, Glra1, Kcne1, Ppt2, Kcna1, Dnajc5, Cdh23,
Ntf3, Myo9a, Grin1, Aifm1, Lama2, Kcnj6, Abcd2, Borcs7, Prkab1, Ndufs4, Gnptab, Elp6, Atp1a3, Ctsd, Cacna1g, Mpz, Bmi1, Micu1, Aspa, Grid2, Mirc35hg, Slc12a6, Kif14, Syt2, Ttl,
Eif2b4, Neurod4, Hmbs, Sult4a1, Kif1a, Clp1, Pole4, Fuca1, Lmx1a, Plaa, Mbp, Nlk, Kcnd3, Camk2b, Atf2, Sptbn4, Shc1, Gfi1, Rhbdf1, Robo3, Lama4, Pfdn5, Plxna2, Pitpna, Efnb3,
Ireb2, Epm2a, E2f5, 2310061I04Rik, Dock3, Canx, Mecp2, Ctnna2, Prkcg, Inpp5a, Slc12a2, Aars1, Dst, Tpp1, Pmp22, Cbln1, Inpp4a, Kcnc1, Pcdh15, Gt(ROSA)26Sor, Grm1, Arhgap10, Kcnn2, Cacng2, Epb41l3,
Dab1, Slc19a2, Camta1, Uchl1, Rreb1, Aga, Tbp
